Organism: Drosophila melanogaster
Source: FlyBase gene groups

Members (15):
tRNA:Glu-CTC-3-4, tRNA:Glu-CTC-3-5, tRNA:Glu-CTC-3-1, tRNA:Glu-CTC-3-8, tRNA:Glu-CTC-2-1, tRNA:Glu-CTC-5-1Psi, tRNA:Glu-CTC-1-1, tRNA:Glu-CTC-3-9, tRNA:Glu-CTC-2-2, tRNA:Glu-CTC-3-2, tRNA:Glu-CTC-3-6, tRNA:Glu-CTC-2-3, tRNA:Glu-CTC-6-1Psi, tRNA:Glu-CTC-3-7, tRNA:Glu-CTC-3-3

Gene group: Cytosolic glutamic acid-ctc transfer rnas (TRNA-C-GLU-CTC)
Identifier: FBgg0000426
Parent terms: subgroup of Cytosolic glutamic acid transfer rnas (TRNA-C-GLU)
